Integrin beta-1 (ITGB1)
Therapeutic Target Database, clinical trial target

Gene: ITGB1
Synonyms: VLA-4 subunit beta; MSK12; MDF2; Integrin VLA-4 beta subunit; Glycoprotein IIa; GPIIA; Fibronectin receptor subunit beta; Fibronectin receptor beta subunit; FNRB; CD29 antigen; CD29; Beta(1) integrin
Class: Integrin
Function: Integrins alpha-1/beta-1 and alpha-2/beta-2 recognize the proline-hydroxylated sequence G-F-P-G-E-R in collagen. Integrins alpha-2/beta-1, alpha-3/beta-1, alpha-4/beta-1, alpha-5/beta-1, alpha-8/beta-1, alpha-10/beta-1, alpha-11/beta-1 and alpha-V/beta-1 are receptors for fibronectin. Alpha-4/beta-1 recognizes one or more domains within the alternatively spliced CS-1 and CS-5 regions of fibronectin. Integrin alpha-5/beta-1 is a receptor for fibrinogen. Integrin alpha-1/beta-1, alpha-2/beta-1, alpha-6/beta-1 and alpha-7/beta-1 are receptors for lamimin. Integrin alpha-6/beta-1 (ITGA6:ITGB1) is present in oocytes and is involved in sperm-egg fusion. Integrin alpha-4/beta-1 is a receptor for VCAM1. It recognizes the sequence Q-I-D-S in VCAM1. Integrin alpha-9/beta-1 is a receptor for VCAM1, cytotactin and osteopontin. It recognizes the sequence A-E-I-D-G-I-E-L in cytotactin. Integrin alpha-3/beta-1 is a receptor for epiligrin, thrombospondin and CSPG4. Alpha-3/beta-1 may mediate with LGALS3 the stimulation by CSPG4 of endothelial cells migration. Integrin alpha-V/beta-1 is a receptor for vitronectin. Beta-1 integrins recognize the sequence R-G-D in a wide array of ligands. Isoform 2 interferes with isoform 1 resulting in a dominant negative effect on cell adhesion and migration (in vitro). When associated with alpha-7/beta-1 integrin, regulates cell adhesion and laminin matrix deposition. Involved in promoting endothelial cell motility and angiogenesis. Involved in osteoblast compaction through the fibronectin fibrillogenesis cell-mediated matrix assembly process and the formation of mineralized bone nodules. May be involved in up-regulation of the activity of kinases such as PKC via binding to KRT1. Together with KRT1 and RACK1, serves as a platform for SRC activation or inactivation. Plays a mechanistic adhesive role during telophase, required for the successful completion of cytokinesis. Integrin alpha-3/beta-1 provides a docking site for FAP (seprase) at invadopodia plasma membranes in a collagen-dependent manner and hence may participate in the adhesion, formation of invadopodia and matrix degradation processes, promoting cell invasion. ITGA4:ITGB1 binds to fractalkine (CX3CL1) and may act as its coreceptor in CX3CR1-dependent fractalkine signaling. ITGA4:ITGB1 and ITGA5:ITGB1 bind to PLA2G2A via a site (site 2) which is distinct from the classical ligand-binding site (site 1) and this induces integrin conformational changes and enhanced ligand binding to site 1. ITGA5:ITGB1 acts as a receptor for fibrillin-1 (FBN1) and mediates R-G-D-dependent cell adhesion to FBN1. ITGA5:ITGB1 is a receptor for IL1B and binding is essential for IL1B signaling. Integrins alpha-1/beta-1, alpha-2/beta-1, alpha-10/beta-1 and alpha-11/beta-1 are receptors for collagen.

Drugs by highest clinical status
Phase 1/2: 131I-radretumab
Phase 1: OS2966; JSM 6427 (antagonist)
Investigative: MK-0668 (inhibitor); SB-265123 (inhibitor); C(-GRGDfL-) (inhibitor)
